# AGTRAP

Organism: Homo sapiens
Source: miEAA, miRTarBase mature

microRNAs (97):
hsa-miR-6827-3p, hsa-miR-7977, hsa-miR-3122, hsa-miR-6883-5p, hsa-miR-664a-5p, hsa-miR-3913-5p, hsa-miR-6749-3p, hsa-miR-3614-3p, hsa-miR-3928-3p, hsa-miR-4757-5p, hsa-miR-1250-3p, hsa-miR-6799-5p, hsa-miR-6849-3p, hsa-miR-340-3p, hsa-miR-662, hsa-miR-4469, hsa-miR-3681-3p, hsa-miR-1-3p, hsa-miR-6808-5p, hsa-miR-6733-3p, hsa-miR-766-3p, hsa-miR-125b-2-3p, hsa-miR-887-5p, hsa-miR-655-5p, hsa-miR-6788-5p,
hsa-miR-4794, hsa-miR-7106-5p, hsa-miR-513b-5p, hsa-miR-6873-3p, hsa-miR-616-5p, hsa-miR-6512-3p, hsa-miR-940, hsa-miR-6086, hsa-miR-5100, hsa-miR-199a-5p, hsa-miR-3165, hsa-miR-4667-3p, hsa-miR-450a-1-3p, hsa-miR-6845-3p, hsa-miR-155-5p, hsa-miR-6785-5p, hsa-miR-371b-5p, hsa-miR-1470, hsa-miR-7108-5p, hsa-miR-6818-3p, hsa-miR-145-5p, hsa-miR-874-5p, hsa-miR-30d-3p, hsa-miR-7160-5p, hsa-miR-383-3p,
hsa-miR-199b-5p, hsa-miR-4668-5p, hsa-miR-3974, hsa-miR-30c-1-3p, hsa-miR-371a-5p, hsa-miR-373-5p, hsa-miR-128-3p, hsa-miR-624-3p, hsa-miR-5582-5p, hsa-miR-30e-3p, hsa-miR-660-3p, hsa-miR-532-3p, hsa-miR-593-3p, hsa-miR-4660, hsa-miR-3915, hsa-miR-6513-5p, hsa-miR-4736, hsa-miR-6893-5p, hsa-miR-216a-3p, hsa-miR-30c-2-3p, hsa-miR-372-5p, hsa-miR-30a-3p, hsa-miR-8073, hsa-miR-125a-5p, hsa-miR-6089,
hsa-miR-3942-3p, hsa-miR-6744-3p, hsa-miR-1976, hsa-miR-6069, hsa-miR-4457, hsa-miR-6720-5p, hsa-miR-663b, hsa-miR-6895-3p, hsa-miR-6820-5p, hsa-miR-4728-5p, hsa-miR-149-3p, hsa-miR-1827, hsa-miR-1245b-3p, hsa-miR-3665, hsa-miR-6736-3p, hsa-miR-4649-3p, hsa-miR-377-5p, hsa-miR-221-5p, hsa-miR-5195-3p, hsa-miR-3613-3p, hsa-miR-7110-3p, hsa-miR-1294
